Organism: Mus musculus
Source: CellMarker 2.0
Tissue: Blood vessel
Condition: normal

Marker genes (3):
- Cd3e (CD3 antigen, epsilon polypeptide): experiment (PMID 35175542)
- Cd8a (CD8 subunit alpha): experiment (PMID 35175542)
- Cd4 (CD4 antigen): experiment (PMID 35175542)

Cell type: T cell, Blood vessel
Cell Ontology: CL:0000084
Papers: Single-cell RNA sequencing reveals B cell-T cell interactions in vascular adventitia of hyperhomocysteinemia-accelerated atherosclerosis. Protein & cell 2022 (PMID 35175542)
